Gene group: Potassium voltage-gated channels
Species: Homo sapiens
Database: HGNC gene groups
Description: Voltage-gated potassium channels are transmembrane channels specific for potassium and sensitive to voltage changes in the cell's membrane potential. During action potentials, they play a crucial role in returning the depolarized cell to a resting state.
Identifier: HGNC group 274
Parent terms: subgroup of Voltage gated ion channels; subgroup of Potassium channels (KCN)

Members (40):
KCNB2 KCNH3 KCND2 KCNF1 KCNS2 KCNC1 KCNB1 KCNS3 KCNV2 KCNQ5 KCNH2 KCNQ4 KCNH8 KCNA7 KCNV1 KCNG4 KCNC3 KCNH4 KCNA4 KCNA10 KCNG2 KCNG3 KCNH5 KCNG1 KCNH6
KCNC4 KCNC2 KCNA2 KCNH7 KCNQ1 KCNA5 KCND1 KCND3 KCNA1 KCNQ3 KCNS1 KCNQ2 KCNA6 KCNH1 KCNA3
